Compound: PD137282
Species: Homo sapiens
Database: Probes & Drugs

Targets (4):
- EGFR (epidermal growth factor receptor): covalent; biochemical pActivity 7.77; cellular pActivity 7.74
- JAK3 (Janus kinase 3): cellular pActivity 5.16
- ERBB4 (erb-b2 receptor tyrosine kinase 4): covalent; biochemical pActivity 8.4; cellular pActivity 8.4
- ERBB2 (erb-b2 receptor tyrosine kinase 2): covalent; biochemical pActivity 7.72; cellular pActivity 7.72
